GO term: iron-sulfur cluster transfer complex
Species: Pseudomonas aeruginosa PAO1
Database: Gene Ontology annotations
Description: A protein complex capable of catalyzing the transfer of an iron-sulfur (Fe-S) cluster from one compound (donor) to another (acceptor), which may be a target protein or another Fe-S assembly complex. In humans, it consists of HSPA9, HSCB, GLRX5, ABCB7 and GFER.
Identifier: GO:1990230
Synonyms: Fe-S cluster transfer complex
Parent terms: is a transferase complex
Aspect: cellular component
Evidence codes: IBA biological aspect of ancestor

Genes annotated directly (1):
- hscB (co-chaperone HscB): part of, IBA
